Organism: Caenorhabditis elegans
Source: WormEnrichr library Phenotypes WormBase 2018
Set type: genes associated with a phenotype

Genes (112):
21ur-14233, acd-2, acr-10, acr-11, acr-15, acr-18, acr-19, acr-2, acr-21, acr-3, acr-6, acr-9, bas-1, basl-1, C02D4.9, C15C8.6, C15C8.8, C38D9.2, daf-5, daf-7, dat-1, del-1, del-4, del-7, del-9,
delm-1, delm-2, dnc-1, dop-3, E02H1.1, eat-16, egas-2, egas-3, egl-2, egl-20, egl-28, egl-30, egl-36, egl-40, egl-44, egl-9, flp-10, flp-11, flp-17, flp-18, flp-19, flp-21, flp-28, flp-3, flp-6,
gpa-11, gpa-13, gpa-14, gpa-15, gpa-16, gpa-3, gpa-4, gpa-5, gpa-7, gpa-8, ins-15, ins-16, K11G12.9, lev-1, lev-8, lig-4, lon-2, lov-1, M01A10.7, mod-1, nlp-12, nlp-15, nlp-17, nlp-18, nlp-2,
nlp-20, nlp-8, npr-1, npr-11, npr-3, npr-4, ocr-3, ocrl-1, octr-1, pmk-1, sem-4, ser-1, ser-2, ser-4, ser-5, ser-6, ser-7, snf-2, snf-4, snf-7, sup-9, syg-1, T01B6.1, T19A6.1, tom-1,
tph-1, trp-1, trp-2, unc-105, unc-118, unc-127, unc-2, unc-29, unc-77, W07E11.1, ZK1010.t1, ZK1290.18

Gene set: Pausing decreased WBPhenotype:0002309
